Organism: Caenorhabditis elegans
Source: Alliance of Genome Resources disease annotations
Evidence codes: IEA electronic annotation

Associated genes (1):
- hlh-2 (Helix-loop-helix protein hlh-2): implicated via orthology, IEA based on TCF12 (Hsa)

Disease: craniosynostosis 3
A craniosynostosis that has material basis in heterozygous mutation in the TCF12 gene on chromosome 15q21.
Identifier: DOID:0061011
Synonyms: coronal craniosynostosis; CRS3; TCF12-RELATED CRANIOSYNOSTOSIS
Parent terms: is a autosomal dominant disease; is a craniosynostosis
